telomere-telomerase complex assembly
Macaca mulatta, Gene Ontology annotations

The aggregation, arrangement and bonding together of a set of components to form a telomere-telomerase complex.

Identifier: GO:1905324
Synonyms: telomere-telomerase complex formation
Parent terms: is a protein-DNA complex assembly; part of telomere organization
Aspect: biological process
Evidence codes: IEA electronic annotation

Genes annotated directly (1):
- HMBOX1 (homeobox containing 1): involved in, IEA
